Factor: mod(mdg4) (modifier of mdg4)
Organism: Drosophila melanogaster
Source: GTRD 18.06 (part 2 of 2)
Method: at least one ChIP-seq meta-cluster of the factor in the promoter, -1000 to +100 bp from the transcription start site

Bound genes, continued:
MCU, Fuca, CG33307, pre-mod(mdg4)-K, CG11608, lncRNA:CR45805, Vps35, mir-9374, CR33318, rgr, lncRNA:CR44369, CG13334, CG8613, esc, CG42497, sbm, Nasp, l(2)37Cb, scramb1, pic, CG13086, Abd-B, wor, Frq1, CG4679,
snRNA:U5:34A, alpha-Est10, snRNA:U1:21D, snoRNA:Or-aca4, Cp7Fc, lncRNA:CR43753, CG11030, tRNA:Gly-TCC-1-2, Frl, pths, Gbs-70E, La, CG7194, RhoGAP18B, eve, Sqor, Rack1, Hus1-like, Brd8, sim, CG5290, tRNA:iMet-CAT-1-5, AgmNAT, lncRNA:CR45265, DJ-1alpha,
RpL14, eIF2beta, Tg, Prx6c, snoRNA:CG43051-a, CG33672, CG5913, CG30083, Fur1, Xrp1, RAF2, mir-iab-8, CG32700, N, fand, Synj, CYLD, Psc, CG12826, CG1632, unc-119, CG33169, snoRNA:Me28S-U2134a, FBgn0037636, CG18170,
lola, tRNA:Ile-AAT-1-5, Trx2, CG43367, DCTN3-p24, tRNA:Lys-TTT-2-1, tRNA:Gln-TTG-1-3, Pgant7, Pop4, par-1, CSN6, lncRNA:CR44539, CG32812, lncRNA:CR43718, asRNA:CR46261, Mondo, CG42458, hay, Nepl20, SmD3, HemK1, Sur-8, Raf, ca, Lkb1,
CG17202, Rubicon, jdp, DIP-theta, HisT, asRNA:CR46093, Rpi, CG15213, Caf1-180, Cyp6v1, CG17855, CG7707, spdi, CAP, car, Kal1, ana3, CG3085, CG31126, CG33946, AdipoR, kra, exex, Glyp, CG6928,
fray, CG4598, CG4496, mfrn, FBgn0029082, Gapdh1, CR43688, tou, CG4238, sol, CG32447, CG6962, UQCR-C1, CG43315, scrib, Gem3, tRNA:Gly-TCC-2-2, Gbs-76A, SelG, CG13784, galectin, stops, CG1544, mIF2, CG34290,
Gs2, CG8635, Ran, ens, mrt, Tsp42Ee, CG18747, atms, lncRNA:CR32218, Rgl, CG4627, CG43740, FBgn0265191, CG10466, RpS13, Vps39, Chmp1, Dis3, CG5214, CG11756, Vha14-1, vir-1, Rok, tRNA:Val-CAC-1-1, lncRNA:CR32773,
CG7878, Dsp1, Fsn, CG9300, mir-4985, pre-mod(mdg4)-I, CG8765, lncRNA:CR45196, ohgt, Teh1, Mmp1, kis, CG34007, Ssl1, Rac2, nrv1, CG18081, CG13937, CG14621, CG42747, CG13014, fu, CG1572, CG5273, SH3PX1,
mod(mdg4), agt, CG15445, Dhc64C, Ttc7, Polr2D, asRNA:CR43426, CG46042, MYPT-75D, Secp43, Gbeta76C, so, Uhg3, Cont, Col4a1, Sse, Qsox1, CG9003, asRNA:bsAS, lncRNA:CR45650, SPoCk, snoRNA:Me28S-C2645b, MED10, CG12237, CG31176,
Nup54, spg, Naa20B, FBgn0033465, B-H1, CG2641, Acadvl, CG16787, kuz, CG11537, AMPdeam, GstZ1, DCX-EMAP, Opa1, Trc8, smg, Tob, nan, upd2, CG34244, lncRNA:CR44679, yellow-f, SP1173, Rrp40, CG45087,
CG2765, BEAF-32, NimC3, lncRNA:CR43945, Dhc36C, Orcokinin, CG15824, BORCS7, Scsalpha1, Egfrap, CG42394, tRNA:Leu-CAA-1-1, CG10479, Alp12, CG33080, Idh3b, Pyroxd1, tRNA:His-GTG-1-2, CG7049, lncRNA:CR46090, Ctns, CG5346, Pvr, lncRNA:CR44145, Ubi-p5E,
gdl, tRNA:Lys-TTT-2-5, DCTN2-p50, CG13692, CG6659, Cyt-b5-r, Eaf6, pdm3, Hil, Tsp42Ed, Nnf1b, oaf, lncRNA:CR32553, trh, snRNA:U2:34ABb, CG4970, Tango5, wit, CG13045, lbm, ph-p, RfC38, CG10019, shv, CG10581,
aru, CG6299, lncRNA:CR42858, Psf3, pre-mod(mdg4)-L, tRNA:Asn-GTT-1-6, Spps, asRNA:CR45281, Hsp70Ba, CG17646, AkhR, CG18418, Setx, PGRP-LF, RpL23, CG5191, Papss, CG14411, bin3, Pi3K59F, Tep4, Pex1, snoRNA:U49:66Da, U2af38, kel,
CG34001, Diap1, obe, dikar, CG8861, tRNA:Tyr-GTA-1-4, Drep2, CG6761, CG7785, gce, Ugt49B1, Ubi-p63E, CG7987, tRNA:Ile-AAT-1-7, CG15754, MsR1, kn, lncRNA:CR46336, CG13671, Nepl4, lncRNA:CR44805, pug, CG34210, Karl, salr,
Ada2b, CG32161, CG3748, snoRNA:Psi28S-1232, RhoGAPp190, Taf4, asRNA:CR45141, amx, Jhbp4, tRNA:Gln-CTG-2-4, tRNA:Val-CAC-2-3, Dhdds, lncRNA:CR44865, scny, CG12065, CG3566, Scr, CG12391, CG14762, pasi1, Zmynd8, lncRNA:CR43130, CG12121, Rh5, Mat1,
Bacc, wcy, Tailor, Desat1, CG31808, RalGPS, CG4036, Herp, CDase, Coq5, Agpat1, homer, M6, Sox102F, CG14339, lncRNA:CR46085, CG17230, CG4174, DPCoAC, mir-995, Mcr, CG14810, CG17141, Vinc, CG31735,
Spn, Pldn, timeout, nod, lmgA, CG3652, Iswi, lncRNA:CR45430, GILT1, tw, sif, Ifrd1, Scgbeta, Tmtc1, CG6329, Nipsnap, CG7627, nemy, tRNA:Leu-TAG-1-2, CG6602, CG33093, CG33143, eIF2A, ytr, MED15,
Opbp, CG33095, comt, toc, lncRNA:CR46198, Ilp5, lncRNA:CR45474, tRNA:Thr-AGT-1-2, tRNA:Ser-GCT-1-1, zpg, lncRNA:CR46322, elav, XRCC1, Idh3a, CG11263, inv, nau, CG15347, Patsas, CG31688, Slu7, gus, CG31516, CG1239, ex,
CG14645, CG15711, aus, Cyp1, Strip, tRNA:Thr-TGT-2-3, CG46339, CG11454, snoRNA:Psi28S-2626, CG43739, CG30183, bbg, Idh, CG44838, mir-966, snoRNA:Or-CD8, CG9705, CG14676, Parg, HDAC3, Adck1, Bin1, Adk3, CG14275, FBgn0038421,
CG3548, gbb, Eip75B, Hsc70-3, CG33725, Ctl2, Paris, CG13484, app, lncRNA:CR45517, CG43341, CG8252, Bro, CG3726, lncRNA:CR45178, mir-34, CG33995, crp, Usp1, Use1, aos, kud, Dop1R1, snoRNA:Or-aca5, CG17328,
Eaf, brv3, CG43110, CG11983, lncRNA:CR44387, Ugt35A1, twi, CG11357, CG10853, sofe, g, dap, CG7512, Creld, nsl1, CG34459, CG43107, ovo, CG11050, Got2, Rai1, Lam, CG7920, kri, eIF2alpha,
tRNA:Leu-CAG-1-6, CG3744, CG10738, Nelf-E, lncRNA:CR45223, brn, Nxf3, Samuel, CG11885, twr, Sgt1, Dyb, Cdk8, Df31, RNaseMRP:RNA, CG31368, CG4286, asRNA:CR44996, CG9628, CG7137, CG2211, CG3376, mRpL43, srp, Abca3,
CG10286, Ttd14, CG12896, tRNA:iMet-CAT-1-1, tara, CG3309, Eh, Gycalpha99B, moody, Tpr2, grn, Ten-m, wkd, rsh, CG32369, Kdm5, pippin, asRNA:CR44095, Lrch, CG1440, CG10365, Rpn1, lncRNA:CR44939, Saysd1, CG3862,
tRNA:Leu-CAA-2-3, Axn, asRNA:CR45121, lncRNA:CR44096, Cpr62Ba, brwl, eIF6, asRNA:CR44169, Tpi, CG13220, yps, CG3788, CG14053, CG31220, neur, CG11961, Obp18a, Gyc76C, pst, dre4, Sdc, tRNA:Ser-CGA-1-4, Sec61beta, lncRNA:CR43911, snRNA:U2:34ABc,
CG4766, ATPsynC, Sesn, CG17321, CG1146, GstE7, lncRNA:roX2, Sas10, cwo, CG9360, lncRNA:CR45318, rost, CG42535, CLIP-190, CG6254, Dic1, ppk12, CG8679, Wdr81, cos, CG7546, CG6470, CG45218, CG7130, Lsd-2,
Mtp, CG14401, Lon, Echs1, Zir, CG8089, HisRS, Nadk1a, CG42810, vap, CG3919, VhaAC39-2, moi, amon, Rcc1, RNASEK, lncRNA:CR42719, RhoGAP19D, alt, Reg-2, CG42371, asRNA:CR45518, CG43844, Cpr, Dpit47,
Idgf5, Ice1, ZC3H3, S6KL, tRNA:Trp-CCA-2-6, Lac, cv-d, Pgant2, CG9784, CG1360, Gp210, croc, tRNA:His-GTG-1-4, ss, Fer1HCH, CG7778, Kank, CG13185, nudC, Rrp4, elB, CG7289, Ppcdc, CG5885, CG1648,
bero, snoRNA:Psi28S-2622, His3:CG31613, ems, asRNA:CR45520, Gnmt, UbcE2H, puml, Dr, yuri, ppk21, CG32473, CG8661, nxf4, CG7506, Hr4, Ufd1, Clp, tok, bbx, CG4860, Hs6st, Alg3, SsRbeta, CG13907,
CG13982, bora, Su(dx), babo, egl, Dgp-1, lncRNA:CR44415, Grp170, Fign, l(1)G0469, CG5151, clu, CG17124, AANATL7, CG14196, Su(Tpl), alpha-Est7, lncRNA:CR43900, CG7974, PrBP, FBgn0015393, CG9951, Hydr1, dnt, CG45263,
CG12895, asRNA:CR45104, Tango9, Ugt36F1, tRNA:Ser-GCT-2-5, CG3703, myo, CG13775, bcd, drn, RpS10a, step, CG9436, lncRNA:CR45699, smal, Moe, CG8155, spz, CG18596, CG12713, Rfx, comm3, CG12402, CG9674, CG12084,
CG6153, siz, Hml, jtb, Fit1, CHES-1-like, lncRNA:CR43144, CkIIalpha-i3, tacc, CG3735, mol, snoRNA:185, lncRNA:CR44448, rictor, Prosbeta5, Keap1, wrm2, sax, CG3626, cnc, side-IV, Hacd2, Zasp52, tant, GstE12,
Akt, asRNA:CR44866, yata, Drep1, CG42566, mid, Tsp26A, Gr5a, Rpn13, FBgn0050456, ari-2, Reg-5, Vml, RpL3, CG7430, CG7772, Vmat, Mur11Da, CG9175, Lrrk, asun, CG8578, CG6230, tow, lncRNA:CR44068,
rhea, dally, CG42258, TAF1B, RN-tre, CG9114, ash2, CG7368, CG13005, lncRNA:CR44508, tsh, sigmar, tous, del, lncRNA:CR44994, CG7565, snoRNA:Or-CD11c, mir-9384, snoRNA:Me28S-G3255a, ASPP, Apc, CG10747, RpL41, CG2691, sns,
ogre, l(2)34Fd, Paf-AHalpha, Pms2, CG15365, CG43707, milt, Pdk1, M7BP, CR43142, CycD, qm, CG30020, Dnah3, CG34021, CG5707, CG13445, asRNA:CR44375, CG14441, hdly, Atet, CG8620, Dp1, lncRNA:CR44274, CG10863,
Hmt4-20, ball, CG14757, CstF64, FoxK, ItgaPS5, JhI-21, mask, Smr, Tm1, Nf-YA, pll, lncRNA:iab8, FBgn0004364, CG33170, CSN3, mthl9, ics, Tsr1, Tspo, mRpL3, CG13458, CG15024, sty, RpS17,
asRNA:CR44982, CG6683, CalpA, CG10011, CG14309, tRNA:Phe-GAA-1-5, vig, CG34164, CG43679, Trp1, sea, CG32547, lncRNA:CR44522, CG15536, CG15930, rdgA, CG6421, ci, CG13810, dome, MTF-1, ND-13A, Pp1alpha-96A, lncRNA:CR43881, CG13170,
CG32061, anox, CG9449, CG7530, CG2747, RpS15Aa, CG7227, CG6621, Cyp4d2, CG1888, Drice, Atg8a, Usp10, mir-4912, miple2, GLS, blot, CG15533, ebi, U2A, nebu, CG11151, CG11714, Inos, lncRNA:CR44904,
SKIP, CG8281, FBgn0261353, Shc, eIF5B, DhpD, CG11791, FBgn0265625, CG32301, Ote, Cyfip, MFS3, Tep3, CG8031, Slob, CG1142, mir-275, Zwilch, RpS27, orion, RpL4, CkIalpha, CG1416, CG14893, Sox15,
hpRNA:CR18854, slp2, CG30156, Prtl99C, QIL1, Wdr62, Rtel1, lin-28, CG5937, bol, spd-2, chif, ana, beat-VI, CG14966, CheB42c, CG6497, lin-52, papi, CG11586, CG13124, eIF3i, Kr, Mob2, asRNA:CR44367,
BTBD9, lncRNA:CR43053, ksr, lncRNA:CR43148, Su(var)3-3, Spn27A, PGRP-LC, lncRNA:CR45355, CG11052, ALiX, abd-A, CG13430, apt, CG34253, htl, CR45315, Osi8, CG8939, mir-210, Pka-C1, Ubc6, CG15443, Nedd4, Hmt-1, Mi-2,
osy, Glut4EF, jim, LysX, CG9514, tRNA:Leu-CAG-1-2, ctp, Idgf3, Prp16, Naglu, CG34279, bel, asRNA:CR45611, lncRNA:CR44180, CG42240, wun2, Rtnl1, CG31230, lawc, CG31710, Oatp58Dc, Ccdc85, lncRNA:CR45463, CG34133, DIP-epsilon,
Syx4, pkaap, RpL7A, CG17145, Hsp83, lncRNA:CR42836, Or92a, trbl, Tsen34, Nup37, lncRNA:CR43431, knrl, Targ3, sr, B4, lectin-28C, mdy, CG18011, CG44355, CG5001, CG9825, tRNA:Glu-TTC-1-5, Tak1, CG4278, CG4733,
Pfrx, Argk2, Kpc1, kni, stwl, CG9485, CG44001, Psa, Smg6, CG8915, sesB, Pvf1, lncRNA:CR46102, Mmp2, SoxN, CG32813, GC, Pka-C3, CG5026, CG16717, CG12617, r2d2, kirre, CG32772, lncRNA:CR44499,
CG10137, AGO1, MFS14, CG5674, CG46319, RpL36A, CG4822, CG45544, FBgn0284250, SERCA, CG6282, tRNA:Pro-AGG-1-6, CG10185, Phs, Spn42De, Tehao, Cp19, tRNA:Ile-AAT-1-6, snRNA:U2:38ABb, Ppt1, Chsy, stck, lncRNA:CR45221, vir, mbt,
CG31457, lncRNA:CR45433, flw, Buffy, CG6574, scra, rib, lncRNA:CR44312, CG8230, Rab1, CG33792, Ts, FBgn0261014, NAT1, wus, CG32695, CG9304, tbrd-3, Jon65Ai, CG33281, Dus4, asRNA:CR43629, park, Asciz, rho-7,
Trpm, asRNA:CR46067, CG6465, Gyc88E, Wdr92, Nagk, Acsx1R, CG42307, CG9030, CG17786, lncRNA:CR44276, CG33791, lncRNA:CR44780, lncRNA:CR46022, Arc2, Poxm, CG12594, CG12849, lncRNA:CR46075, CG6833, p47, tRNA:Thr-TGT-2-1, Bcat, Elys, CG6495,
lncRNA:CR44016, Hasp, Gp150, SLC5A11, luna, CG11737, Hakai, vkg, eIF2Bdelta, CG14406, Brca2, tRNA:Ile-AAT-1-9, gol, blanks, CG10177, CG9098, CG13630, CG14965, Cdc14, Ada2a, FBgn0001981, PRAS40, Septin1, CG31798, Patj,
Drp1, CG9776, RabGGTa, slmo, Pax, eEF1gamma, zfh1, Rsbp15, lncRNA:CR44867, Aldh7A1, cindr, Cul4, Dys, Vha16-1, CG10026, CG8419, Sema2a, tRNA:Met-CAT-1-2, snoRNA:Psi18S-176, Prosbeta2R2, IPIP, Rgk1, rau, Kdm2, Ing3,
Ntf-2, CG2003, lncRNA:CR45582, mir-4962, nop5, SK, nolo, Rilpl, CASK, Gdh, tRNA:Phe-GAA-1-7, Cam, KP78b, bchs, Tep2, lncRNA:CR44219, CG43658, CG13531, st, Nadk1b, CG11456, CG10445, CG17107, grnd, wake,
CG33346, CG8128, CG11828, Apl, Tollo, Fer1, Aduk, tal-2A, vimar, Clic, Tbcc, fl(2)d, Mipp2, Myc, Jasper, lncRNA:yar, CG1492, Lectin-galC1, CG5149, sra, CG12730, MsrA, laza, BOD1, CG5953,
tinc, tRNA:Asn-GTT-1-10, TM9SF4, CG12560, CG2218, CG15894, CG43867, Fancl, CG14982, HP1D3csd, GlnRS, sl, CG3556, Ltn1, CG12009, Nop56, FBgn0264751, kek4, CG14341, Mnr, Xport-A, GstE14, Mvl, CycB, KP78a,
Hn, sick, ATPsyngamma, CG42741, CG15019, Asator, Gp93, Rala, CG4806, CG15877, rtv, Exd2, CG8132, emc, CG16903, Tsp66E, jp, jbug, CG10962, p130CAS, Stat92E, CG43795, Chd64, prg, Meics,
lncRNA:CR44458, mino, CG12071, mRpL2, CG4629, Indy, Doa, Cnx99A, tty, CG42536, Hph, sNPF, CG10527, Mpcp1, CG13085, Men, RanBPM, sdt, MESR4, Moca-cyp, Obp56b, path, ZnT77C, CG42788, tRNA:Gly-GCC-1-12,
CG2993, Pop2, drpr, CG8249, Rel, CG11034, pr, CG30380, ND-B14.5B, CG3408, CG8617, CG7692, CG11596, Cda5, CG11333, RpLP0, Trl, CG42637, BI-1, Pgi, Oatp30B, spri, e(y)3, Arms, CG6195,
beg, tRNA:Thr-AGT-1-4, snoRNA:Me18S-C1968, CG33272, Sec63, sei, lncRNA:CR44795, CG14969, CG5521, Spn77Ba, CG15695, Treh, 7SLRNA:CR32864, Mccc1, teq, RpL6, Or88a, CG32573, pre-mod(mdg4)-B, Atat, etaTry, CG3168, lncRNA:CR46094, yrt, tRNA:Tyr-GTA-1-6,
tzn, Gug, CG13004, Pal1, sima, Gbeta5, Pcyt1, simj, CG4611, fest, Pgant1, lncRNA:CR45434, rho-6, spen, CG17760, Toll-7, tRNA:Ile-AAT-1-8, CG42340, AnxB9, PVRAP, Neb-cGP, Grasp65, CG17110, CG6073, tRNA:Leu-CAA-2-2,
ATP8B, wg, Grip84, plx, Swim, FBgn0082953, CG32107, Ank2, CG43316, CG18428, CG9380, mahj, alphaTub84B, cpo, Cbs, Vsx1, xit, CG15861, aralar1, lncRNA:CR34044, CtsF, CheA56a, Rcd5, CG32512, CG34054,
peb, l(3)neo38, bs, Dek, PIG-Z, Gpdh1, CG42445, lncRNA:CR44831, Mctp, lncRNA:CR44714, pre-mod(mdg4)-H, Pura, tRNA:Ala-CGC-1-1, Pkc98E, Or9a, lncRNA:CR44146, GstE11, Rtca, Dyrk2, CG32024, Cisd2, tRNA:Ile-TAT-1-2, asRNA:CR45341, mRpS14, be,
udd, Taldo, CG8675, Cyp4g15, CG7149, ChAT, CG3038, CG10232, Mtmr6, Ets96B, Nelf-A, Cpr49Ab, cuff, CG17292, mir-4918, gro, Ppt2, lama, Scox, Cyp301a1, CG9588, JMJD4, Prestin, CG14635, B52,
CG10513, CG14629, Rca1, G9a, cher, scyl, SkpB, Miga, CG5043, Gadd45, AIMP1, Tgi, FBgn0038341, VhaAC39-1, CG11617, grass, CG3719, Fpps, Dcps, CG12075, l(3)psg2, CG17896, Uhg4, Csp, Tim17b1,
HUWE1, FBgn0035987, Girdin, CG15528, Nup214, CG42327, tai, Bicra, snoRNA:Dek-a, ATPCL, tRNA:Leu-AAG-1-1, CG13996, form3, axo, FER, Cp110, sba, CG8405, CG42465, fs(1)M3, magu, ATPsynF, yem, Jon74E, CG18528,
His4r, tko, CG6106, CG7556, CG8389, Src42A, Odc2, nonC, Msp300, not, Wwox, CG14434, a6, fabp, GstS1, Mst36Fa, Thor, lncRNA:CR45962, UK114, CG46281, Spn88Eb, CG18249, glec, Pde8, CG6788,
Cyp6a20, CG6126, Su(var)2-HP2, Pk34A, snRNA:U4:39B, RpL29, dan, Golgin97, Doc2, SppL, CG10383, Chro, hlk, Alg1, RhoBTB, lncRNA:CR44713, mh, PXo, gudu, comm, CG30394, Pi4KIIalpha, Afg3l2, CG31689, ths,
Trxr1, CG11686, Top3beta, CG9743, Myo31DF, Sar1, Ufl1, tRNA:Cys-GCA-1-3, CG10947, Ythdc1, CG11089, Hmr, CG13829, CG11837, Hr3, tRNA:Lys-CTT-1-5, InR, Unc-76, Gr28b, CG14450, prage, lolal, CG9875, trio, fz3,
GstD3, c(3)G, Tfb1, eIF2Bepsilon, CG3040, Drat, Cad86C, asRNA:CR44053, AcCoAS, tRNA:Val-AAC-2-2, dl, daed, lncRNA:CR44172, CG42404, mRpL13, tRNA:Val-TAC-1-2, asRNA:CR44653, Sptr, ari-1, wnd, Dysb, PH4alphaEFB, lncRNA:CR44728, CG15390, hid,
Ect3, Ndf, CG13970, nudE, Efa6, RpS7, CG31523, jvl, chico, pen-2, Socs16D, CG3528, CG33453, Adgf-A2, CG18343, Mgstl, CG5004, CG30414, DIP-alpha, CG2059, Lcp3, NUCB1, twit, CG31776, S,
CG4281, CG31098, lncRNA:CR45431, CNBP, snoRNA:U3:54Aa, snoRNA:Me28S-G980, Pgant9, snoRNA:Me28S-G3253, MnM, Mhcl, pxb, tRNA:Pro-AGG-1-2, polo, RluA-1, Mrp4, Gk2, CG40006, tRNA:Lys-CTT-2-1Psi, CG30001, kug, CG42711, Pez, PCNA2, Pino, asRNA:CR43916,
Imp, CG15120, lncRNA:CR43459, Pak, mfr, mthl14, rdx, Fas2, CG4502, CR44003, CG7542, CG34347, Cdk12, chn, CG5958, Uch-L5, NTPase, cdm, lncRNA:CR46086, ckn, CG8788, CG11044, GstD11, Rcd1, Roc2,
mRpS30, pod1, ZnT86D, CG10663, Tb, lncRNA:CR44717, Nap1, CG12605, CG13392, lncRNA:CR44825, tRNA:Gly-GCC-1-1, sev, Hers, Sf3b5, CG12224, Hmgs, CG14971, Lcp2, CG43089, CG34299, CG3397, Cdk4, Appl, MAGE, Elp6,
shg, Pu, CG13631, CG32115, Gmap, CG13806, Ptp10D, CG1316, Mal-A5, FBgn0030170, Cyp6a22, wrd, snRNP-U1-70K, lncRNA:CR44754, PpV, Tango14, CG11149, trc, CG1307, Stt3A, LRP1, CG7523, Pph13, CG12490, PolD1,
lncRNA:CR44813, CG12531, CG8927, Inx3, lz, corn, dnr1, asRNA:CR46262, norpA, tRNA:Pro-TGG-1-5, CG32249, asRNA:CR45142, CG6701, Mad1, Tsp39D, CG17059, su(r), mld, svp, Jupiter, kdn, CrebB, RpS5a, Ddr, FBgn0021818,
unc, mRpL47, CG34194, Fim, CG12708, E(bx), caup, Ubqn, Rcd4, waw, Sfxn1-3, Mekk1, msps, Mnt, Mpcp2, tRNA:Ala-CGC-1-3, CG42534, Phf7, COX5B, peg, CG13088, tRNA:Ser-GCT-2-4, foxo, CG14985, CG4957,
FucT6, CG2201, CG13917, UQCR-14, rut, CG46310, Nckx30C, CG9344, CG4630, lncRNA:CR32027, CG3358, cue, CG12112, Pxt, CG32407, tio, lncRNA:CR44733, His4:CG31611, lncRNA:CR45542, CG5704, CG5886, ast, FBgn0259700, dpr2, Prip,
Dyro, Dad, corto, CG1354, lncRNA:roX1, CG14480, Acyp2, Mp, lncRNA:CR43985, bun, out, CG2964, CG13921, CG33177, PolE1, ATP8A, tRNA:Arg-TCG-2-1, CG14186, Amun, fzr, CG6293, lncRNA:CR44726, Art4, TrxT, CG3961,
CG42869, CG31464, ETHR, BNIP3, Nrg, CG5888, Remo, Pepck2, Stip1, CG7148, lncRNA:CR44762, Sirt2, mir-2493, CG14990, CG1116, Zaf1, Nt5c, CG6023, Ptx1, Ugt316A1, disco, lncRNA:CR45364, alpha-Catr, pnut, asRNA:CR43481,
CG33099, Pbp49, Zw, Gtpx, RhoGEF2, CG34353, Cdc6, Leash, tRNA:Pro-AGG-1-7, BORCS5, KrT95D, ArgRS, CG15784, AGBE, sqz, Sema1a, FBgn0263131, Dgkepsilon, Pkn, CG11523, Droj2, Fas1, TTLL4A, cora, CG45060,
CG14860, Tim9a, CG31522, PRL-1, ck, Swip-1, CG12828, atos, Cip4, kappaTry, Gapdh2, Naxe, CG46301, CG11658, E(Pc), CG15096, CG15561, lncRNA:CR45267, CG10366, Sin3A, atk, plu, asRNA:CR44892, CG12128, CG17754,
Taf1, mad2, Srrm234, CG7824, CPT2, Ero1L, CG11899, lncRNA:CR46204, CG32563, Nop17l, bisc, snRNA:U5:63BC, CG15435, pre-mod(mdg4)-Z, VhaPPA1-1, CG42324, CG42724, FBgn0040237, CG34288, edl, cyp33, tRNA:Leu-CAG-1-1, CG31957, CG9626, Ntan1,
CG46315, Nnf1a, mrj, Mef2, Cln7, smp-30, CG12010, Ras64B, ko, CG2017, CG18508, klu, imd, CG30026, CG13689, Ggamma30A, CG5112, sncRNA:641, asRNA:CR45874, awd, grp, snoRNA:gcl-a, CG15308, CG10898, RpL23A,
CG3407, tRNA:Thr-CGT-1-1, FBgn0035707, Snx3, Chchd3, CG43293, CG12974, Sgt, dimm, Akap200, HGTX, CG7943, lncRNA:CR44518, lncRNA:CR44407, Fancd2, Spt20, Cad96Ca, CG30440, Pepck1, CG15822, FBgn0025687, alphaSnap, CG42674, soti, CG6891,
Rpn6, CG5758, CG17570, CG15386, CG2186, Obsc, CG43051, Mau2, Sema2b, D2hgdh, CG31886, Mnn1, CG3386, Sik3, bam, LanA, chic, Osi17, CheB93b, Jheh2, capu, spir, CG30105, tRNA:Leu-CAG-1-3, dpr20,
Apoltp, vlc, mew, Src64B, ssp3, Zcchc7, gsb, Snoo, lncRNA:CR45937, Ir56e, lncRNA:CR44524, Fmo-2, kay, CG14646, tex, CG8837, lncRNA:CR33987, Edem1, Cap-G, lncRNA:CR43883, Fas3, Snx27, LManI, nac, Doc3,
CG30122, MtnA, eff, CG6959, armi, tRNA:Pro-AGG-1-5, rho, Pi4KIIIalpha, CG30015, lncRNA:CR45793, Tmhs, CG5828, AP-2alpha, shf, l(3)76BDm, CG34345, CG10674, ave, CG7231, CG33290, tkv, CG15196, lncRNA:CR44103, Spn28Dc, hemo,
CG17681, MED25, CCHa1, CG12325, Aprt, sbb, CG2162, lncRNA:CR44759, CG12986, CG33770, CG11095, Gyf, eIF4EHP, CG12520, sut1, CG31633, CG33679, Cpr67Fb, tRNA:Met-CAT-1-1, CG31928, PCID2, CG15742, beta-Man, RFeSP, htk,
CG11779, tRNA:Ala-TGC-1-1, AdamTS-B, ida, CG33120, CG7991, CG7025, Sfxn2, lncRNA:CR44503, Mbs, tRNA:iMet-CAT-1-4, Dpm1, Fmr1, CG33465, AOX1, retm, FBgn0259822, mRpS16, Arp10, CG14852, CG13003, bib, FBgn0039177, VhaM9.7-a, D,
hppy, COX6B, asRNA:CR43898, Strn-Mlck, mRpL16, DCTN5-p25, CG30271, CG5973, Polr1H, CG30091, FBgn0263755, asRNA:CR45134, Dolk, HmgZ, Sbds, crb, lncRNA:CR44551, CG6791, Kul, CG9590, P58IPK, lncRNA:CR44749, Lim1, pnt, Ziz,
lncRNA:CR44655, Tmem131, CG13575, RhoGAP71E, Phae2, UQCR-C2, snoRNA:Me28S-A2113, Lpin, CG10444, Eno, CG7408, AQP, eEF1alpha1, CG6163, lncRNA:CR45018, AnxB10, RpL37A, lncRNA:CR45826, fs(1)N, Aps, tRNA:Leu-AAG-1-3, ras, His3.3A, CG13506, Dif,
CG44774, ncm, SC35, HmgD, Nin, CG18262, CG45069, Naprt, CG31674, mthl3, FBgn0003888, Mgat1, tefu, sm, Ktl, CG10283, 14-3-3zeta, tgo, IleRS-m, Rad51D, lncRNA:Hsromega, Rchy1, Smyd4-3, ZAP3, lncRNA:CR45552,
c12.2, pdgy, Tbca, CG12985, Galphaq, CG31259, bma, lncRNA:CR45339, CSN8, Ilp8, Xpac, cg, lncRNA:CR44339, lncRNA:CR44576, lncRNA:CR45684, Eglp4, tRNA:Thr-AGT-1-7, Fbl6, SerT, PAN2, Wsck, CG5532, CG3603, zfh2, OtopLa,
Taf6, Tk, CG14537, CG6154, gammaSnap1, Art7, lncRNA:CR45031, SREBP, Usp16-45, tRNA:Lys-CTT-1-10, CG10764, how, Larp4B, vg, CG9062, CG4456, Snp, CG6429, BG642312, FBgn0028974, CG16972, hpo, Mvk, vsg, lncRNA:CR44833,
Aatf, CG31751, tRNA:Ser-CGA-1-1, mRpL11, RhoGAP93B, CG13893, CG2865, CG3009, mfas, Acsx2, CG2310, dve, Vm32E, ATPsynD, CG9416, squ, Regnase-1, jagn, l(2)dtl, tal-1A, tRNA:Tyr-GTA-1-5, Srg3, pon, CG15879, CR43240,
enc, mir-11182, Gr64a, ttk, Yip1d1, CG44837, fan, CG15771, snoRNA:Or-CD11a, CG9269, Ssadh, Sfp26Ad, Act42A, NLaz, CG3909, CG11986, Npc2c, CG34408, lace, ScsbetaA, SMSr, Polr1C, AstA-R1, GXIVsPLA2, CG8314,
LRR, EDTP, Hmbs, ap, CG12766, CG14085, CG1907, asRNA:CR43833, Myd88, Mct1, Atox1, kek1, Hrb27C, CG8435, Cipc, Egm, CG42716, fra, CysRS, CG8642, Atg18a, Ulp1
